Gene set: Scholte syndrome
Species: Homo sapiens
Database: Enrichr library Rare Diseases GeneRIF ARCHS4 Predictions
Set type: genes associated with a disease
Resource: https://www.ncbi.nlm.nih.gov/gene/about-generif

Genes (200):
CKAP4, CAV1, FAM114A1, CREB3L1, LPAR1, SNTB2, PCDHGA12, CALU, CD248, CALHM5, MSRB3, RAB11FIP5, ASPH, OSMR, CYBRD1, FOXC2, DAB2, SH3PXD2A, ADAM33, LIMA1, LOXL2, JCAD, EPS8, ITGB1, LOX,
ADAM12, COPZ2, PRRX1, ADAMTS2, CLMP, PTPN14, FSTL1, ELN, TWIST2, COL12A1, DDR2, ADAMTS1, HEG1, COL5A2, LRP1, COL1A1, MICAL2, EVC, EMILIN1, FBLN5, FKBP9, GREM1, ADAMTS5, ACTN1, DLC1,
FNDC3B, PARVA, ANGPTL2, MXRA8, SPOCD1, LAMA2, EHD2, NID1, SVEP1, MFAP5, ADAMTSL1, SYDE1, TGFB1I1, UACA, SLIT3, NID2, IGFBP3, MARVELD1, CALD1, LAMC1, CLIC4, SETD7, MMP2, PHLDB1, FN1,
CTHRC1, STC2, KIRREL1, ZNF469, CCN1, PLOD2, ADAM9, TEAD1, ADGRA2, P3H1, FBLN2, FERMT2, THBS1, TPM2, EPG5, MYO1C, MYLK, MXRA7, HDLBP, ARSJ, CTIF, SSC5D, WNT5B, MTCYBP16, GAS6,
TRIO, IGFBP6, SERPINH1, FKBP10, TAGLN, SEC24D, CD151, EXT1, PCOLCE2, FGF5, GALNT5, TIMP2, TPM4, COL8A1, CDH13, LOXL1, SASH1, GNG12, GPX8, NT5E, SYNJ2, RECK, ABI3BP, MRC2, MYL9,
FBLIM1, LMO7, CRIM1, LTBP2, FHL2, ATP2B4, ALDH1L2, MRGPRF, CCN2, SPARC, CAV2, BMP1, COL1A2, DSEL, AC090094.1, PDGFRB, ISLR, LGALS1, ECM2, CDH11, COL16A1, LAMA4, COL6A1, FRMD6, RBMS2,
PCOLCE, COL6A2, CAVIN1, ITGA11, NNMT, VEGFC, TRAM2, LAMB1, ACO1, NTN4, ITGBL1, NEK7, BDNF, PALLD, COL3A1, COL6A3, NGF, SRPX2, GALNT10, PXDN, MYOF, CEMIP, SEPTIN11, USP53, PCDHGB5,
PODN, LAYN, LTBP1, KANK2, AFAP1, THBS2, PALM2AKAP2, VGLL3, MXRA5, NDST1, KDELR3, LAMB2, COL5A1, RCN3, SEMA3C, SH3BP4, PTGIS, TUBB6, ADAMTS12, CCDC80, CCBE1, IGFBP4, EFEMP2, POSTN, VASN
